upper jaw tooth dental papilla
Mus musculus, Alliance of Genome Resources curated wild-type expression

Identifier: EMAPA:32861
Parent terms: is a dental papilla; part of upper jaw tooth mesenchyme
Child terms with annotated genes: upper jaw incisor dental papilla (18); upper jaw molar dental papilla (18)
Aspect: anatomical structure

Genes expressed here (1):
- Dlx2 (distal-less homeobox 2): (TS23, immunohistochemistry) PMID:7554927

Further genes annotated to more specific terms (33):
Aldh1a1, Aldh1a3, Appl2, Barx1, Bmpr1a, Crabp2, Dkk1, Fgf10, Hey1, Hey2, Kit, Msx1, Msx2, Ncam1, Pcdhga12, Pcna, Ppp3ca, Ppp3cb, Ppp3r1, Prnp, Prrx2, Ptch1, Ptch2, Rbp1, Reln,
Slc26a1, Slc26a2, Smoc2, Sost, Tgfb1, Timp1, Xbp1, Zfp354c
